Stem cell, Bone marrow, Chronic Myeloid Leukemia
Homo sapiens, CellMarker 2.0

Cell Ontology: CL:0000034
Papers: Cancer Stem Cells-Origins and Biomarkers: Perspectives for Targeted Personalized Therapies. Frontiers in immunology 2020 (PMID 32849491)
Tissue: Bone marrow
Condition: Chronic Myeloid Leukemia

Marker genes (7):
- CD36 (CD36 molecule (CD36 blood group)): review (PMID 32849491)
- DPP4 (dipeptidyl peptidase 4): reported as CD26; review (PMID 32849491)
- IL2RA (interleukin 2 receptor subunit alpha): reported as CD25; review (PMID 32849491)
- IL1RAP (interleukin 1 receptor accessory protein): review (PMID 32849491)
- CD33 (CD33 molecule): review (PMID 32849491)
- KIT (KIT proto-oncogene, receptor tyrosine kinase): reported as CD117; review (PMID 32849491)
- IL3RA (interleukin 3 receptor subunit alpha): reported as CD123; review (PMID 32849491)
